Organism: Saccharomyces cerevisiae S288C
Source: Alliance of Genome Resources disease annotations
Evidence codes: IEA electronic annotation

Associated genes (3):
- MET12 (methylenetetrahydrofolate reductase (NAD(P)H) MET12): implicated via orthology, IEA based on MTHFR (Hsa)
- MET13 (methylenetetrahydrofolate reductase (NAD(P)H) MET13): implicated via orthology, IEA based on MTHFR (Hsa)
- SSN2 (Ssn2p): implicated via orthology, IEA based on MED13L (Hsa)

Disease: dextro-looped transposition of the great arteries
A congenital heart disease characterized by complete inversion of the great vessels where the aorta incorrectly arises from the right ventricle and the pulmonary artery incorrectly arises from the left ventricle.
Identifier: DOID:0060770
Synonyms: congenitally uncorrected transposition of the great arteries; congenitally uncorrected transposition of the great vessels; dextro-looped transposition of the great arteries 1; D-TGA; DTGA1; great arteries transposition
Parent terms: is a congenital heart disease
